Organism: Homo sapiens
Source: GenCC gene-disease validity submissions

Genes (1):
- GCK (glucokinase): definitive (autosomal dominant, Ambry Genetics); strong (autosomal dominant, Genomics England PanelApp); strong (autosomal dominant, Labcorp Genetics (formerly Invitae)) PMID:9435328 PMID:11916951; supportive (autosomal dominant, Orphanet) PMID:9435328 PMID:25733449; 2 more

Disease: hyperinsulinemic hypoglycemia, familial, 3
Identifier: MONDO:0011236
